Transcription factor: BRIP1 (BRCA1 interacting DNA helicase 1)
Species: Homo sapiens
Database: TFLink, small-scale evidence

Targets (4):
- BARD1 (BRCA1 associated RING domain 1): chromatin immunoprecipitation assay, inferred by curator [ReMap, TRRUST]; PMID 29126285, 29087512, 20451671
- MLH1 (mutL homolog 1): chromatin immunoprecipitation assay, inferred by curator [ReMap, TRRUST]; PMID 29087512, 29126285, 24351291
- MMP1 (matrix metallopeptidase 1): inferred by curator [TRRUST]; PMID 21873975, 29087512
- HMOX1 (heme oxygenase 1): chromatin immunoprecipitation assay, inferred by curator [ReMap, TRRUST]; PMID 29126285, 17942419, 18550526, 17409198, 21982894, 29087512
